# WAY-332733

Organism: Homo sapiens
Source: Probes & Drugs

Targets (9):
- HPGD (15-hydroxyprostaglandin dehydrogenase): biochemical pActivity 4.5
- FFP: biochemical pActivity 4.3
- ALDH1A1 (aldehyde dehydrogenase 1 family member A1): biochemical pActivity 5.35
- TGR: biochemical pActivity 4.4
- RORC (RAR related orphan receptor C): biochemical pActivity 4.72
- PKM (pyruvate kinase M1/2): biochemical pActivity 4.35
- AMPC: biochemical pActivity 6.2
- KDM4E (lysine demethylase 4E): biochemical pActivity 4.9
- MAPT (microtubule associated protein tau): biochemical pActivity 5.05
